microRNA set: nuclear body organization (GO:0030575)
Species: Mus musculus
Database: miEAA, GO Annotations indirect mature

microRNAs (6):
- mmu-miR-329-3p
- mmu-miR-432
- mmu-miR-362-3p
- mmu-miR-212-5p
- mmu-miR-320-3p
- mmu-miR-1843b-5p
